UBQLN4 (Homo sapiens): relations recorded in curated interaction databases

UBQLN4 interacts with ACBD5 (BioGRID) [PMID 34079125]; ADAM33 (IntAct/BioGRID/HPRD) [PMID 16713569]; ADPGK (IntAct/BioGRID/HPRD) [PMID 16713569]; AGR2 (IntAct/BioGRID/HPRD) [PMID 16713569]; AHCYL1 (BioGRID) [PMID 22939629]; ANKRD13D (IntAct/BioGRID/HPRD) [PMID 16713569]; AREG (IntAct/BioGRID/HPRD) [PMID 16713569]; ARL4C (IntAct/BioGRID/HPRD) [PMID 16713569]; ASNS (BioGRID) [PMID 26344197]; ATP5IF1 (IntAct/BioGRID/HPRD) [PMID 16713569]; ATP5MK (IntAct/BioGRID/HPRD) [PMID 16713569]; ATXN1 (IntAct/BioGRID/HPRD) [PMID 11001934, 16713569]; BAG6 (IntAct/BioGRID/HPRD) [PMID 16713569, 27113755]; BCL2A1 (BioGRID) [PMID 34245648]; BCL2L10 (BioGRID) [PMID 34245648]; BPIFA1 (IntAct/BioGRID/HPRD) [PMID 16713569]; BRD4 (BioGRID) [PMID 35987950]; C1QTNF1 (IntAct/BioGRID/HPRD) [PMID 16713569]; C1orf94 (IntAct/BioGRID/HPRD) [PMID 16713569]; CACNA1G (IntAct/BioGRID/HPRD) [PMID 16713569]; CAPZB (BioGRID) [PMID 35271311]; CBX1 (IntAct/BioGRID) [PMID 26496610, 35271311]; CCDC107 (IntAct/BioGRID/HPRD) [PMID 16713569]; CCDC134 (IntAct/BioGRID/HPRD) [PMID 16713569]; CCDC136 (IntAct/BioGRID) [PMID 16713569].
UBQLN4 interacts with CCDC14 (IntAct/BioGRID/HPRD) [PMID 16713569]; CCDC33 (IntAct/BioGRID/HPRD) [PMID 16713569]; CCL21 (IntAct/BioGRID/HPRD) [PMID 16713569]; CD274 (BioGRID) [PMID 35577504]; CD2BP2 (BioGRID) [PMID 22939629]; CD99 (IntAct/BioGRID/HPRD) [PMID 16713569]; CDSN (IntAct/BioGRID/HPRD) [PMID 16713569]; CEND1 (IntAct/BioGRID/HPRD) [PMID 16713569]; CFTR (IntAct) [PMID 29924966, 36012204]; COL8A1 (IntAct/BioGRID/HPRD) [PMID 16713569]; COPB1 (IntAct/BioGRID/HPRD) [PMID 16713569]; CPSF6 (IntAct/BioGRID/HPRD) [PMID 16713569]; CRIPT (IntAct/BioGRID/HPRD) [PMID 16713569]; CSNK2B (BioGRID) [PMID 35271311]; CSTF2 (IntAct/BioGRID/HPRD) [PMID 16713569]; CSTF2T (IntAct/BioGRID/HPRD) [PMID 16713569]; CSTPP1 (IntAct/BioGRID/HPRD) [PMID 16713569]; CTSB (BioGRID) [PMID 11162551]; CYB5R1 (IntAct/BioGRID/HPRD) [PMID 16713569]; DAZAP2 (IntAct/BioGRID/HPRD) [PMID 16713569]; DDA1 (BioGRID) [PMID 37689310]; DESI1 (BioGRID) [PMID 29666234]; DKK3 (IntAct/BioGRID/HPRD) [PMID 16713569]; DMPK (IntAct/BioGRID/HPRD) [PMID 16713569]; DNAJB11 (IntAct/BioGRID) [PMID 21900206].
UBQLN4 interacts with DTX2 (IntAct/BioGRID/HPRD) [PMID 16713569]; DYNLL1 (BioGRID) [PMID 35271311]; DYNLL2 (BioGRID) [PMID 35271311]; EAPP (IntAct/BioGRID/HPRD) [PMID 16713569]; EDN1 (IntAct/BioGRID/HPRD) [PMID 16713569]; EEF1A1 (IntAct/BioGRID/HPRD) [PMID 16169070]; EFEMP2 (IntAct/BioGRID/HPRD) [PMID 16713569]; ELF5 (IntAct/BioGRID/HPRD) [PMID 16713569]; EMG1 (HPRD) [PMID 16713569]; ENTREP1 (IntAct) [PMID 34927784]; EPDR1 (IntAct/BioGRID/HPRD) [PMID 16713569]; ERP27 (IntAct/BioGRID/HPRD) [PMID 16713569]; ERP29 (IntAct/BioGRID/HPRD) [PMID 16713569]; ESR2 (BioGRID) [PMID 29509190]; FA2H (BioGRID/HPRD) [PMID 16713569]; FGFBP1 (IntAct/BioGRID/HPRD) [PMID 16713569]; FKBP2 (IntAct/BioGRID/HPRD) [PMID 16713569]; FKBP7 (BioGRID) [PMID 11162551]; FZD7 (IntAct/BioGRID/HPRD) [PMID 16713569]; GABRD (IntAct/BioGRID/HPRD) [PMID 16713569]; GDI1 (IntAct/BioGRID/HPRD) [PMID 16713569]; GJA1 (BioGRID) [PMID 18079109, 20940304, 24256120, 25583071]; GJA5 (BioGRID) [PMID 25583071]; GJB1 (BioGRID) [PMID 25583071]; GJC1 (BioGRID) [PMID 25583071].
UBQLN4 interacts with GKAP1 (IntAct/BioGRID/HPRD) [PMID 16713569]; GPX7 (IntAct/BioGRID/HPRD) [PMID 16713569]; H2AC4 (BioGRID) [PMID 27248496]; H2AC8 (BioGRID) [PMID 27248496]; H2BC21 (BioGRID) [PMID 35271311]; H2BC3 (BioGRID) [PMID 27248496]; H4C1 (BioGRID) [PMID 27248496, 30804502]; H4C11 (BioGRID) [PMID 27248496, 30804502]; H4C12 (BioGRID) [PMID 27248496, 30804502]; H4C13 (BioGRID) [PMID 27248496, 30804502]; H4C14 (BioGRID) [PMID 27248496, 30804502]; H4C15 (BioGRID) [PMID 27248496, 30804502]; H4C16 (BioGRID) [PMID 27248496, 30804502]; H4C2 (BioGRID) [PMID 27248496, 30804502]; H4C3 (BioGRID) [PMID 27248496, 30804502]; H4C4 (BioGRID) [PMID 27248496, 30804502]; H4C5 (BioGRID) [PMID 27248496, 30804502]; H4C6 (BioGRID) [PMID 27248496, 30804502]; H4C8 (BioGRID) [PMID 27248496, 30804502]; H4C9 (BioGRID) [PMID 27248496, 30804502]; HAVCR1 (IntAct/BioGRID/HPRD) [PMID 16713569]; HCN4 (HPRD) [PMID 16713569]; HDAC1 (BioGRID) [PMID 35271311]; HDAC2 (BioGRID) [PMID 35271311]; HERPUD1 (BioGRID) [PMID 18307982].
UBQLN4 interacts with HGS (IntAct/BioGRID/HPRD) [PMID 16713569]; HK2 (IntAct/BioGRID/HPRD) [PMID 16713569]; HMGN5 (BioGRID) [PMID 35271311]; HSPA13 (IntAct/BioGRID/HPRD) [PMID 16713569, 35914814]; HSPA5 (IntAct/BioGRID) [PMID 11162551, 26496610]; IGFBP6 (IntAct/BioGRID/HPRD) [PMID 16713569]; IGHM (IntAct/BioGRID/HPRD) [PMID 16713569]; IGLC1 (BioGRID) [PMID 16713569]; IMMT (IntAct/BioGRID/HPRD) [PMID 16713569]; IMPDH2 (IntAct/BioGRID/HPRD) [PMID 16713569]; ITPRIPL1 (IntAct/BioGRID/HPRD) [PMID 16713569]; KCNK3 (IntAct) [PMID 36012204]; KDELR1 (IntAct/BioGRID) [PMID 28514442, 33961781]; KLHL26 (IntAct/BioGRID/HPRD) [PMID 16713569]; KLHL42 (IntAct/BioGRID/HPRD) [PMID 16713569]; LAT2 (IntAct/BioGRID/HPRD) [PMID 16713569]; LMBR1L (BioGRID) [PMID 31073040]; MAP1LC3A (IntAct/BioGRID) [PMID 23459205]; MAPT (IntAct) [PMID 26269332, 35063084]; MDK (IntAct/BioGRID/HPRD) [PMID 16713569]; MDM2 (HPRD) [PMID 17290220]; MIEF2 (IntAct/BioGRID/HPRD) [PMID 16713569]; MIF4GD (IntAct/BioGRID) [PMID 16713569]; MLLT6 (IntAct/BioGRID/HPRD) [PMID 16713569]; MOAP1 (IntAct/BioGRID/HPRD) [PMID 16713569].
UBQLN4 interacts with MRE11 (BioGRID) [PMID 30612738, 33605536]; MTNR1B (IntAct/BioGRID) [PMID 26514267]; MYDGF (IntAct/BioGRID/HPRD) [PMID 16713569]; MYEOV (BioGRID) [PMID 33961781]; NAE1 (IntAct/BioGRID/HPRD) [PMID 16169070]; NAMPT (HPRD) [PMID 16713569]; NME3 (IntAct/BioGRID/HPRD) [PMID 16713569]; NOMO1 (IntAct/BioGRID/HPRD) [PMID 16713569]; NOMO3 (IntAct/BioGRID/HPRD) [PMID 16713569]; NOTCH2NLA (IntAct/BioGRID/HPRD) [PMID 16713569]; NPHP1 (IntAct/BioGRID/HPRD) [PMID 16713569]; NPPA (IntAct/BioGRID/HPRD) [PMID 16713569]; NUMA1 (BioGRID) [PMID 35271311]; NXF1 (IntAct/BioGRID/HPRD) [PMID 16713569]; OAT (IntAct/BioGRID/HPRD) [PMID 16713569]; OR2M7 (BioGRID) [PMID 33961781]; OR6T1 (BioGRID) [PMID 33961781]; ORC5 (BioGRID) [PMID 21988832]; PBXIP1 (IntAct/BioGRID/HPRD) [PMID 16713569]; PCDH17 (IntAct/BioGRID/HPRD) [PMID 16713569]; PCDH8 (IntAct/BioGRID/HPRD) [PMID 16713569]; PDIA5 (IntAct/BioGRID/HPRD) [PMID 16713569]; PDLIM7 (IntAct/BioGRID) [PMID 16713569]; PELI2 (IntAct/BioGRID/HPRD) [PMID 16713569]; PICK1 (IntAct/BioGRID/HPRD) [PMID 16713569].
UBQLN4 interacts with PIN1 (IntAct/BioGRID/HPRD) [PMID 16713569]; PIP4K2B (IntAct/BioGRID/HPRD) [PMID 16713569]; PLAAT3 (IntAct/BioGRID/HPRD) [PMID 16713569]; PMEPA1 (IntAct/BioGRID/HPRD) [PMID 16713569]; PNMA1 (IntAct/BioGRID/HPRD) [PMID 16713569]; PPIB (IntAct/BioGRID/HPRD) [PMID 16713569]; PPIC (IntAct/BioGRID/HPRD) [PMID 16713569]; PRDX3 (BioGRID) [PMID 22939629]; PRL (BioGRID) [PMID 11162551]; PROKR1 (HPRD) [PMID 16713569]; PRPF40A (IntAct/BioGRID/HPRD) [PMID 15231748, 16713569]; PSMA1 (BioGRID) [PMID 29666234]; PSMA3 (BioGRID) [PMID 29666234]; PSMA4 (BioGRID) [PMID 29666234]; PSMA5 (BioGRID) [PMID 29666234]; PSMA6 (BioGRID) [PMID 29666234]; PSMA7 (BioGRID) [PMID 29666234]; PSMA8 (BioGRID) [PMID 29666234]; PSMB1 (BioGRID) [PMID 29666234]; PSMB3 (BioGRID) [PMID 29666234]; PSMB5 (BioGRID) [PMID 29666234]; PSMC1 (BioGRID) [PMID 29666234]; PSMC2 (BioGRID) [PMID 29666234]; PSMC3 (BioGRID) [PMID 29666234]; PSMC5 (BioGRID) [PMID 29666234].
UBQLN4 interacts with PSMC6 (BioGRID) [PMID 29666234]; PSMD1 (BioGRID) [PMID 29666234]; PSMD11 (BioGRID) [PMID 29666234]; PSMD12 (BioGRID) [PMID 29666234]; PSMD13 (BioGRID) [PMID 29666234]; PSMD14 (BioGRID) [PMID 29666234]; PSMD2 (BioGRID) [PMID 18079109, 24256120]; PSMD3 (BioGRID) [PMID 29666234]; PSMD4 (BioGRID) [PMID 15280365, 18079109, 24256120, 29666234, 30664872]; PSMD6 (BioGRID) [PMID 29666234]; PSMD8 (BioGRID) [PMID 29666234]; PTN (IntAct/BioGRID/HPRD) [PMID 16169070, 16713569]; PTPRN (IntAct/BioGRID/HPRD) [PMID 16713569]; PTPRN2 (IntAct/BioGRID/HPRD) [PMID 16713569]; QSOX1 (IntAct/BioGRID/HPRD) [PMID 16713569]; RAD23A (IntAct/BioGRID/HPRD) [PMID 16713569, 26344197]; RAD23B (BioGRID) [PMID 26344197]; RAI2 (IntAct/BioGRID/HPRD) [PMID 16713569]; RBM10 (IntAct/BioGRID/HPRD) [PMID 16713569]; RIC8A (IntAct/BioGRID/HPRD) [PMID 16713569]; RNF11 (IntAct/BioGRID/HPRD) [PMID 15231748]; RNF114 (BioGRID) [PMID 29899380]; RNF185 (BioGRID) [PMID 17558393]; RNPS1 (IntAct/BioGRID/HPRD) [PMID 16713569]; ROBO2 (IntAct/BioGRID/HPRD) [PMID 16713569].
UBQLN4 interacts with RPN1 (IntAct/BioGRID/HPRD) [PMID 16713569]; RSRC2 (IntAct/BioGRID/HPRD) [PMID 16713569]; RUNX1T1 (IntAct/BioGRID/HPRD) [PMID 16713569]; RXRA (IntAct/BioGRID/HPRD) [PMID 16169070]; SCAF1 (IntAct/BioGRID/HPRD) [PMID 16713569]; SCG2 (IntAct/BioGRID/HPRD) [PMID 16713569]; SCG5 (IntAct/BioGRID/HPRD) [PMID 16169070, 16713569]; SCMH1 (IntAct/BioGRID/HPRD) [PMID 16713569]; SEM1 (IntAct/BioGRID) [PMID 24811749]; SEMG1 (IntAct/BioGRID/HPRD) [PMID 16713569]; SERPINE1 (IntAct/BioGRID/HPRD) [PMID 16713569]; SERPINH1 (BioGRID/HPRD) [PMID 11162551]; SERPINI2 (IntAct/BioGRID/HPRD) [PMID 16713569]; SLC16A11 (IntAct) [PMID 28666119]; SLC17A2 (IntAct/BioGRID) [PMID 28514442]; SLC45A4 (BioGRID) [PMID 33961781]; SLC5A10 (BioGRID) [PMID 33961781]; SMAD3 (BioGRID) [PMID 21988832]; SMAD9 (IntAct/BioGRID/HPRD) [PMID 15231748]; SMARCB1 (IntAct/BioGRID/HPRD) [PMID 16169070]; SPAG8 (IntAct/BioGRID/HPRD) [PMID 16713569]; SPINT1 (IntAct/BioGRID/HPRD) [PMID 16713569]; SPP1 (IntAct/BioGRID/HPRD) [PMID 11162551, 16713569]; SRGN (IntAct/BioGRID/HPRD) [PMID 16713569]; SRSF2 (IntAct/BioGRID/HPRD) [PMID 16713569].
UBQLN4 interacts with STAM (BioGRID) [PMID 22939629]; STAM2 (IntAct/BioGRID/HPRD) [PMID 16713569]; STK25 (BioGRID) [PMID 35271311]; STMN1 (IntAct/BioGRID/HPRD) [PMID 16713569]; SUPT20H (IntAct/BioGRID) [PMID 16713569]; TAF6L (HPRD) [PMID 16713569]; TFF1 (IntAct/BioGRID/HPRD) [PMID 16713569]; TGFB1I1 (IntAct/BioGRID/HPRD) [PMID 16713569]; TMEM31 (BioGRID) [PMID 33961781]; TNFRSF14 (IntAct/BioGRID) [PMID 21900206]; TNRC6B (IntAct/BioGRID) [PMID 16713569]; TRAF2 (IntAct/BioGRID/HPRD) [PMID 16713569]; TRIB2 (IntAct/BioGRID/HPRD) [PMID 16713569]; TRIM32 (IntAct/BioGRID/HPRD) [PMID 16713569]; TRIM67 (BioGRID) [PMID 36215168]; TTC9C (BioGRID) [PMID 22939629]; TXN (BioGRID) [PMID 22939629]; TYMS (BioGRID) [PMID 22939629]; UBA1 (IntAct) [PMID 25260751]; UBC (BioGRID) [PMID 20940304, 29666234, 31699778]; UBE2A (BioGRID) [PMID 22939629]; UBE2B (BioGRID) [PMID 22939629]; UBE2C (BioGRID) [PMID 22939629]; UBE2N (IntAct) [PMID 25260751]; UBE2V1 (IntAct) [PMID 25260751].
UBQLN4 interacts with UBQLN1 (IntAct/BioGRID/HPRD) [PMID 16713569, 22939629, 23459205]; UBQLN2 (IntAct/BioGRID/HPRD) [PMID 16713569, 30442662]; UBR7 (IntAct/BioGRID/HPRD) [PMID 16713569]; UBXN1 (BioGRID) [PMID 22939629]; UNC119 (IntAct/BioGRID/HPRD) [PMID 16169070]; UROS (IntAct/BioGRID/HPRD) [PMID 16713569]; USP34 (BioGRID) [PMID 22939629]; VIP (IntAct/BioGRID/HPRD) [PMID 16713569]; VPS26A (BioGRID) [PMID 22939629]; VPS4B (BioGRID) [PMID 22939629]; WAC (IntAct/BioGRID/HPRD) [PMID 16713569]; WDR76 (BioGRID) [PMID 27248496]; WWP2 (BioGRID) [PMID 35331737]; YWHAQ (IntAct/BioGRID/HPRD) [PMID 16713569]; ZBTB22 (IntAct/BioGRID/HPRD) [PMID 16169070]; ZDHHC3 (IntAct/BioGRID/HPRD) [PMID 16713569]; ZFPM2 (IntAct/BioGRID/HPRD) [PMID 16713569]; ZFYVE19 (BioGRID) [PMID 22939629]; ZG16 (IntAct/BioGRID/HPRD) [PMID 16713569]; ZG16B (IntAct/BioGRID/HPRD) [PMID 16713569]; ZMYM2 (BioGRID) [PMID 32891193]; ZMYM4 (IntAct/BioGRID) [PMID 27705803]; ZNF205 (IntAct/BioGRID/HPRD) [PMID 16713569]; ZPR1 (BioGRID) [PMID 22939629].